Organism: Homo sapiens
Source: TransmiR v3, ChIP-seq

Level 1: binding at a predicted promoter (416):
hsa-mir-6835 hsa-mir-4470 hsa-mir-4758 hsa-mir-92a-1 hsa-mir-4639 hsa-mir-4466 hsa-mir-3202-1 hsa-mir-6724-3 hsa-let-7b hsa-mir-8054 hsa-mir-4681 hsa-mir-6511a-2 hsa-mir-5586 hsa-mir-571 hsa-mir-24-2 hsa-mir-5687 hsa-mir-3137 hsa-mir-7845 hsa-mir-1256 hsa-mir-3913-2 hsa-mir-939 hsa-mir-4637 hsa-mir-125b-1 hsa-mir-200a hsa-mir-5692c-2
hsa-mir-4280 hsa-mir-548x hsa-mir-3619 hsa-mir-9903 hsa-mir-4641 hsa-mir-6889 hsa-mir-7155 hsa-mir-1206 hsa-mir-6715b hsa-mir-10392 hsa-let-7c hsa-mir-548av hsa-mir-12114 hsa-mir-3975 hsa-mir-425 hsa-mir-3664 hsa-mir-4317 hsa-mir-370 hsa-mir-10526 hsa-mir-99a hsa-mir-7844 hsa-mir-8059 hsa-mir-200b hsa-mir-4737 hsa-mir-592
hsa-mir-1179 hsa-mir-381 hsa-mir-34c hsa-mir-8089 hsa-mir-3145 hsa-mir-7853 hsa-mir-185 hsa-mir-18a hsa-mir-3198-2 hsa-mir-4440 hsa-mir-10525 hsa-mir-15b hsa-mir-29b-2 hsa-mir-7-2 hsa-mir-5681a hsa-mir-3139 hsa-mir-6771 hsa-mir-4442 hsa-mir-548w hsa-mir-4477a hsa-mir-6824 hsa-mir-4763 hsa-mir-20a hsa-mir-3184 hsa-mir-3679
hsa-mir-548h-1 hsa-mir-4734 hsa-mir-6772 hsa-mir-6742 hsa-mir-3926-1 hsa-mir-210 hsa-mir-3648-2 hsa-mir-7973-1 hsa-mir-3661 hsa-mir-19b-1 hsa-mir-1244-1 hsa-mir-5186 hsa-mir-4323 hsa-mir-5690 hsa-mir-4665 hsa-mir-191 hsa-mir-7108 hsa-mir-1234 hsa-mir-5696 hsa-mir-4761 hsa-mir-3192 hsa-mir-1185-2 hsa-mir-6716 hsa-mir-640 hsa-mir-27b
hsa-mir-25 hsa-mir-6740 hsa-mir-4741 hsa-mir-3143 hsa-mir-4709 hsa-mir-6767 hsa-mir-4520-2 hsa-mir-5680 hsa-mir-4311 hsa-mir-4697 hsa-mir-7112 hsa-mir-548au hsa-mir-618 hsa-mir-505 hsa-mir-12128 hsa-mir-12135 hsa-mir-632 hsa-mir-4495 hsa-mir-1537 hsa-mir-563 hsa-mir-211 hsa-mir-1302-2 hsa-mir-604 hsa-mir-7111 hsa-mir-5708
hsa-mir-548o hsa-mir-345 hsa-mir-3919 hsa-mir-760 hsa-mir-4673 hsa-mir-6819 hsa-mir-8079 hsa-mir-4436b-1 hsa-mir-487b hsa-mir-3621 hsa-mir-3616 hsa-mir-8055 hsa-mir-6721 hsa-mir-4759 hsa-mir-12113 hsa-mir-4638 hsa-mir-3685 hsa-mir-29c hsa-mir-651 hsa-mir-12132 hsa-mir-655 hsa-mir-5682 hsa-mir-6743 hsa-mir-2467 hsa-mir-3133
hsa-mir-10397 hsa-mir-8087 hsa-mir-4677 hsa-mir-9-2 hsa-mir-4692 hsa-mir-3678 hsa-mir-944 hsa-mir-4312 hsa-mir-4514 hsa-mir-16-2 hsa-mir-625 hsa-mir-4429 hsa-mir-489 hsa-mir-1915 hsa-mir-8057 hsa-mir-4787 hsa-mir-3117 hsa-mir-3125 hsa-mir-3177 hsa-mir-5702 hsa-mir-639 hsa-mir-3188 hsa-mir-5580 hsa-mir-6513 hsa-mir-1913
hsa-mir-7849 hsa-mir-4530 hsa-mir-3169 hsa-mir-4667 hsa-mir-4705 hsa-mir-4635 hsa-mir-10399 hsa-mir-4708 hsa-mir-3650 hsa-mir-6718 hsa-mir-4455 hsa-mir-429 hsa-mir-342 hsa-mir-5047 hsa-mir-6833 hsa-mir-7705 hsa-mir-3159 hsa-mir-6829 hsa-mir-6770-2 hsa-mir-938 hsa-mir-577 hsa-mir-3688-2 hsa-mir-1843 hsa-mir-190b hsa-mir-548v
hsa-mir-4716 hsa-mir-23b hsa-mir-5003 hsa-mir-23a hsa-mir-4728 hsa-mir-661 hsa-mir-17 hsa-mir-539 hsa-mir-4504 hsa-mir-548c hsa-mir-4767 hsa-mir-34b hsa-mir-6529 hsa-mir-1205 hsa-mir-4678 hsa-mir-4508 hsa-mir-7162 hsa-mir-12136 hsa-mir-3185 hsa-mir-3666 hsa-mir-219a-1 hsa-mir-584 hsa-mir-5700 hsa-mir-6842 hsa-mir-4526
hsa-mir-4690 hsa-mir-1258 hsa-mir-3064 hsa-mir-6869 hsa-mir-4757 hsa-mir-4669 hsa-mir-1288 hsa-mir-4712 hsa-mir-4260 hsa-mir-548d-2 hsa-mir-889 hsa-mir-3648-1 hsa-mir-6736 hsa-let-7a-3 hsa-mir-1302-3 hsa-mir-4513 hsa-mir-664b hsa-mir-22 hsa-mir-8066 hsa-mir-1302-4 hsa-mir-4501 hsa-mir-1-2 hsa-mir-8070 hsa-mir-3180-1 hsa-mir-1302-6
hsa-mir-1199 hsa-mir-9902-1 hsa-mir-6880 hsa-mir-1271 hsa-mir-10396a hsa-mir-12119 hsa-mir-93 hsa-mir-1183 hsa-mir-1284 hsa-mir-10522 hsa-mir-3665 hsa-mir-559 hsa-mir-1202 hsa-mir-6789 hsa-mir-335 hsa-mir-4512 hsa-mir-6073 hsa-mir-190a hsa-mir-6872 hsa-mir-5087 hsa-mir-1279 hsa-mir-3124 hsa-mir-5587 hsa-mir-670 hsa-mir-4269
hsa-mir-671 hsa-mir-6737 hsa-mir-6126 hsa-mir-548e hsa-mir-6773 hsa-mir-196a-2 hsa-mir-564 hsa-mir-3174 hsa-mir-203b hsa-mir-5188 hsa-mir-133a-1 hsa-mir-12122 hsa-mir-5693 hsa-mir-1207 hsa-mir-12129 hsa-mir-12127 hsa-mir-4661 hsa-mir-1237 hsa-mir-146b hsa-mir-759 hsa-mir-6885 hsa-mir-6867 hsa-mir-4668 hsa-mir-6778 hsa-mir-1302-9
hsa-mir-378e hsa-mir-548z hsa-mir-6790 hsa-mir-6849 hsa-mir-3176 hsa-mir-617 hsa-mir-12130 hsa-mir-3179-1 hsa-mir-6077 hsa-mir-1277 hsa-mir-2681 hsa-mir-7107 hsa-mir-133b hsa-mir-23c hsa-mir-5004 hsa-mir-4746 hsa-mir-4458 hsa-mir-129-2 hsa-mir-6874 hsa-mir-3197 hsa-mir-19a hsa-mir-619 hsa-mir-3960 hsa-mir-125b-2 hsa-mir-3189
hsa-mir-1227 hsa-mir-4256 hsa-mir-5002 hsa-mir-4802 hsa-mir-5698 hsa-mir-4794 hsa-mir-629 hsa-mir-331 hsa-mir-8065 hsa-mir-4750 hsa-mir-3151 hsa-mir-5191 hsa-mir-6764 hsa-mir-6745 hsa-mir-1302-10 hsa-mir-466 hsa-mir-1185-1 hsa-mir-4714 hsa-mir-24-1 hsa-mir-6083 hsa-mir-5584 hsa-mir-106b hsa-mir-3912 hsa-mir-3622b hsa-mir-6891
hsa-mir-9898 hsa-mir-6853 hsa-mir-9500 hsa-mir-1255a hsa-mir-6838 hsa-mir-3927 hsa-mir-653 hsa-mir-34a hsa-mir-10395 hsa-mir-1538 hsa-mir-568 hsa-mir-4471 hsa-mir-7515 hsa-mir-4799 hsa-mir-1184-1 hsa-mir-6787 hsa-mir-4441 hsa-mir-5705 hsa-mir-3180-2 hsa-mir-5190 hsa-mir-4522 hsa-mir-4774 hsa-mir-548aj-1 hsa-mir-3179-4 hsa-mir-4496
hsa-mir-9-3 hsa-mir-4674 hsa-mir-4296 hsa-mir-6883 hsa-mir-6859-2 hsa-mir-6821 hsa-mir-603 hsa-mir-10393 hsa-mir-4754 hsa-mir-6508 hsa-mir-3178 hsa-mir-4288 hsa-mir-8485 hsa-mir-10394 hsa-mir-544a hsa-mir-6754 hsa-mir-3183 hsa-mir-5787 hsa-mir-6724-1 hsa-mir-3194 hsa-mir-6081 hsa-mir-3911 hsa-mir-196b hsa-mir-4279 hsa-mir-4659a
hsa-mir-10401 hsa-mir-4282 hsa-mir-6076 hsa-mir-6129 hsa-mir-27a hsa-mir-634 hsa-mir-3913-1 hsa-mir-6800 hsa-mir-6782 hsa-mir-6132 hsa-mir-4790 hsa-mir-2861 hsa-mir-3908 hsa-mir-4781 hsa-mir-1910 hsa-mir-1231

Level 2: binding at a promoter supported by high-throughput data (427):
hsa-mir-761, hsa-mir-3199-2, hsa-mir-4999, hsa-mir-6832, hsa-mir-544b, hsa-mir-4326, hsa-mir-5094, hsa-mir-6125, hsa-mir-6865, hsa-mir-3128, hsa-mir-744, hsa-mir-7-1, hsa-mir-5090, hsa-mir-6862-1, hsa-mir-548d-1, hsa-mir-583, hsa-mir-33b, hsa-mir-7113, hsa-mir-765, hsa-mir-5585, hsa-mir-378d-2, hsa-mir-6777, hsa-mir-6785, hsa-mir-4287, hsa-mir-548ax,
hsa-mir-4795, hsa-mir-4306, hsa-mir-558, hsa-mir-8077, hsa-mir-624, hsa-mir-6876, hsa-mir-6501, hsa-mir-636, hsa-mir-1469, hsa-mir-6803, hsa-mir-6894, hsa-mir-4707, hsa-mir-1282, hsa-mir-630, hsa-mir-320b-2, hsa-mir-8072, hsa-mir-16-1, hsa-mir-4751, hsa-mir-548s, hsa-mir-4646, hsa-mir-103a-2, hsa-mir-4469, hsa-mir-4540, hsa-mir-6868, hsa-mir-4775,
hsa-mir-4633, hsa-mir-6807, hsa-mir-3940, hsa-mir-3691, hsa-mir-6741, hsa-mir-1285-1, hsa-mir-21, hsa-mir-3121, hsa-mir-4726, hsa-mir-6817, hsa-mir-151a, hsa-mir-1302-11, hsa-mir-3130-2, hsa-mir-616, hsa-mir-1914, hsa-mir-3163, hsa-mir-6861, hsa-mir-3200, hsa-mir-1180, hsa-mir-3150a, hsa-mir-3944, hsa-mir-6758, hsa-mir-4723, hsa-mir-1273d, hsa-mir-4457,
hsa-mir-6848, hsa-mir-339, hsa-mir-4779, hsa-mir-30d, hsa-mir-4657, hsa-mir-3165, hsa-mir-6776, hsa-mir-15a, hsa-mir-32, hsa-mir-423, hsa-mir-6748, hsa-mir-6878, hsa-mir-4793, hsa-mir-4295, hsa-mir-4725, hsa-mir-623, hsa-mir-6859-1, hsa-mir-1294, hsa-mir-4800, hsa-mir-101-2, hsa-mir-6808, hsa-mir-4498, hsa-mir-6719, hsa-mir-4748, hsa-mir-5001,
hsa-mir-548k, hsa-mir-4459, hsa-mir-4706, hsa-mir-3198-1, hsa-mir-6769a, hsa-mir-4482, hsa-mir-499a, hsa-mir-4485, hsa-mir-26a-2, hsa-mir-6846, hsa-mir-33a, hsa-mir-1238, hsa-mir-4804, hsa-mir-562, hsa-mir-3607, hsa-mir-3146, hsa-mir-365b, hsa-mir-561, hsa-mir-548f-3, hsa-mir-4258, hsa-mir-647, hsa-mir-2909, hsa-mir-4784, hsa-mir-326, hsa-mir-6847,
hsa-mir-3611, hsa-mir-6729, hsa-mir-3654, hsa-mir-1825, hsa-mir-6750, hsa-mir-6859-3, hsa-mir-615, hsa-mir-1304, hsa-mir-203a, hsa-mir-195, hsa-mir-6133, hsa-mir-6854, hsa-mir-3684, hsa-mir-6818, hsa-mir-582, hsa-mir-5006, hsa-mir-1289-1, hsa-mir-6752, hsa-mir-5009, hsa-mir-3136, hsa-mir-611, hsa-mir-7106, hsa-mir-3122, hsa-mir-6735, hsa-mir-4523,
hsa-mir-4654, hsa-mir-4753, hsa-mir-30c-1, hsa-mir-8075, hsa-mir-553, hsa-mir-125a, hsa-mir-664a, hsa-mir-4479, hsa-mir-6804, hsa-mir-4797, hsa-mir-454, hsa-mir-3680-1, hsa-mir-593, hsa-mir-30b, hsa-mir-5089, hsa-mir-4525, hsa-mir-597, hsa-mir-3162, hsa-mir-658, hsa-mir-877, hsa-mir-943, hsa-mir-940, hsa-mir-6895, hsa-mir-28, hsa-mir-4685,
hsa-mir-937, hsa-mir-4730, hsa-mir-6796, hsa-mir-6793, hsa-mir-378j, hsa-mir-3620, hsa-mir-626, hsa-mir-4476, hsa-mir-6762, hsa-mir-6798, hsa-let-7a-2, hsa-mir-10b, hsa-mir-128-1, hsa-mir-4722, hsa-mir-4449, hsa-mir-4653, hsa-mir-6728, hsa-mir-614, hsa-mir-550a-2, hsa-mir-4762, hsa-mir-6890, hsa-mir-4698, hsa-mir-922, hsa-mir-1908, hsa-mir-6797,
hsa-mir-609, hsa-mir-6747, hsa-mir-548ac, hsa-mir-4451, hsa-mir-4749, hsa-mir-4285, hsa-mir-4499, hsa-mir-648, hsa-mir-3662, hsa-mir-4467, hsa-mir-4515, hsa-mir-7110, hsa-mir-590, hsa-mir-3941, hsa-mir-8086, hsa-mir-4738, hsa-mir-6802, hsa-mir-4756, hsa-mir-628, hsa-mir-182, hsa-mir-7109, hsa-mir-497, hsa-mir-1278, hsa-mir-4765, hsa-mir-6505,
hsa-mir-6830, hsa-mir-6759, hsa-mir-6806, hsa-mir-6826, hsa-mir-4745, hsa-mir-301b, hsa-mir-6751, hsa-mir-6812, hsa-mir-1268b, hsa-mir-4424, hsa-mir-3677, hsa-let-7f-2, hsa-mir-6791, hsa-mir-6871, hsa-mir-1343, hsa-mir-148b, hsa-mir-186, hsa-mir-1248, hsa-mir-3657, hsa-mir-484, hsa-mir-548al, hsa-mir-1909, hsa-let-7e, hsa-mir-6749, hsa-let-7d,
hsa-mir-5092, hsa-mir-4308, hsa-mir-4786, hsa-mir-107, hsa-mir-6840, hsa-mir-4727, hsa-mir-130b, hsa-mir-4733, hsa-mir-1254-1, hsa-mir-4647, hsa-mir-6506, hsa-mir-762, hsa-mir-620, hsa-mir-320a, hsa-mir-6844, hsa-mir-607, hsa-mir-6866, hsa-mir-548t, hsa-mir-635, hsa-mir-2278, hsa-mir-6770-1, hsa-mir-5706, hsa-mir-4664, hsa-mir-183, hsa-mir-3158-1,
hsa-mir-1281, hsa-mir-7974, hsa-mir-3173, hsa-mir-3605, hsa-mir-103a-1, hsa-mir-100, hsa-mir-1273c, hsa-mir-548aw, hsa-mir-6862-2, hsa-mir-1293, hsa-mir-30e, hsa-mir-6811, hsa-mir-6831, hsa-mir-5187, hsa-mir-148a, hsa-mir-637, hsa-mir-1307, hsa-mir-7856, hsa-mir-644a, hsa-mir-4444-1, hsa-mir-3164, hsa-mir-4422, hsa-mir-1291, hsa-mir-6717, hsa-mir-933,
hsa-mir-340, hsa-mir-4676, hsa-mir-6820, hsa-mir-6882, hsa-mir-769, hsa-mir-659, hsa-mir-301a, hsa-mir-10a, hsa-mir-4701, hsa-mir-3144, hsa-mir-193a, hsa-mir-7976, hsa-mir-6856, hsa-mir-598, hsa-mir-3651, hsa-mir-643, hsa-mir-6893, hsa-mir-613, hsa-mir-3680-2, hsa-mir-3658, hsa-mir-1266, hsa-mir-4789, hsa-mir-4742, hsa-mir-4642, hsa-mir-548o-2,
hsa-mir-6511a-1, hsa-mir-3656, hsa-mir-4448, hsa-mir-3153, hsa-let-7i, hsa-mir-5695, hsa-mir-1303, hsa-mir-6892, hsa-mir-3652, hsa-mir-6845, hsa-mir-4320, hsa-mir-4782, hsa-let-7f-1, hsa-mir-6515, hsa-mir-6739, hsa-mir-581, hsa-mir-6816, hsa-mir-6799, hsa-mir-6837, hsa-mir-600, hsa-mir-2110, hsa-mir-6825, hsa-mir-1255b-2, hsa-mir-5581, hsa-mir-1296,
hsa-mir-579, hsa-mir-4700, hsa-mir-589, hsa-mir-2277, hsa-mir-3116-1, hsa-mir-1322, hsa-mir-4517, hsa-mir-4744, hsa-mir-4453, hsa-mir-548a-3, hsa-mir-591, hsa-mir-4755, hsa-mir-548ar, hsa-mir-6822, hsa-mir-4721, hsa-mir-556, hsa-mir-3671, hsa-let-7a-1, hsa-mir-638, hsa-mir-3140, hsa-mir-6879, hsa-mir-4691, hsa-mir-4263, hsa-mir-141, hsa-mir-1204,
hsa-mir-627, hsa-mir-6786, hsa-mir-1292, hsa-mir-3655, hsa-mir-4680, hsa-mir-6512, hsa-mir-5692b, hsa-mir-3610, hsa-mir-4720, hsa-mir-3942, hsa-mir-6852, hsa-mir-6755, hsa-mir-26b, hsa-mir-99b, hsa-mir-200c, hsa-mir-5091, hsa-mir-4771-2, hsa-mir-3613, hsa-mir-4519, hsa-mir-4796, hsa-mir-98, hsa-mir-4534, hsa-mir-5000, hsa-mir-555, hsa-mir-641,
hsa-mir-6801, hsa-mir-5582, hsa-mir-6727, hsa-mir-2355, hsa-mir-4644, hsa-mir-548bb, hsa-mir-6851, hsa-mir-1287, hsa-mir-6850, hsa-mir-96, hsa-mir-101-1, hsa-mir-6766, hsa-mir-3134, hsa-mir-550a-3, hsa-mir-6516, hsa-mir-4766, hsa-mir-3609, hsa-mir-6864, hsa-mir-6836, hsa-mir-612, hsa-mir-6761, hsa-mir-586, hsa-mir-1226, hsa-mir-4503, hsa-mir-5194,
hsa-mir-5088, hsa-mir-6733

Transcription factor: HOXB13 (homeobox B13)
